Organism: Mus musculus
Source: Rat Genome Database disease ontology annotations
Evidence codes: IAGP association of genotype and phenotype; ISO sequence orthology

Genes annotated directly (11):
- Jak2 (Janus kinase 2): IAGP from MouseDO; ISO from OMIM; ISO from CTD PMID:15781101; 1 more
- Hbb-b1 (hemoglobin, beta adult major chain): ISO from CTD PMID:5773089
- Elane (elastase, neutrophil expressed): ISO PMID:12186827; ISO PMID:18768782
- Gsr (glutathione reductase): ISO PMID:8569275
- Cd36 (CD36 molecule): ISO PMID:8555064
- Epor (erythropoietin receptor): ISO PMID:9207443
- Gstm1 (glutathione S-transferase, mu 1): susceptibility, ISO PMID:22018952
- Bcl2l1 (BCL2-like 1): ISO PMID:9475763
- Hfe (homeostatic iron regulator): susceptibility, ISO PMID:19258483
- Hba-a1 (hemoglobin alpha, adult chain 1): ISO from CTD PMID:1634355
- Ifna2 (interferon alpha 2): ISO from CTD PMID:20160369

Shown not to apply (1):
- Hfe : no association, ISO PMID:19258483

Disease: polycythemia vera
A myeloproliferative neoplasm characterized by erythroid hyperplasia, myeloid leukocytosis, thrombocytosis, and splenomegaly.
Identifier: DOID:8997
Synonyms: ACQUIRED POLYCYTHEMIA VERA; chronic erythremia; erythremia; erythremias; Osler-Vaquez disease; Osler-Vaquez syndrome
Parent terms: is a primary polycythemia; is a leukemia; is a myeloproliferative neoplasm
